Gene set: MMP25-AS1
Species: Homo sapiens
Database: Enrichr library lncHUB lncRNA Co-Expression
Set type: genes whose expression correlates most with the named gene across public RNA-seq samples
Resource: https://amp.pharm.mssm.edu/lnchub/

Genes (100):
ACCS, AGAP4, AGAP5, AGAP6, AGAP9, AGO4, AKNA, ANKMY1, ARL17A, ARL17B, ATG16L2, BIN2, BTBD18, CARD8, CCDC200, CCNL1, CIITA, CRAMP1, CSF3R, DENND3, DENND4B, DIP2A, DNAH1, DNHD1, DOCK2,
DOCK8, DOK3, EBLN2, FAM229A, FMNL1, FNBP4, HNRNPH1, INPP5D, JAK3, KANSL1, KMT2A, KMT2D, LENG8, LINGO3, LRRC37A, LRRC37A2, LRRC37B, LY6G5B, MDM4, MMP25, MPO, MSH5, MSH5-SAPCD1, MYO15B, MYO1F,
MZF1, NDST2, NFE2, NKTR, NLRC3, NPIPB11, NPIPB12, NPIPB13, NPIPB2, NPIPB3, NPIPB4, NPIPB5, NPIPB6, NPIPB8, NPIPB9, NUTM2G, OCLM, OGT, P2RY8, PARVG, PATL2, PNISR, POLG2, PRAM1, RAB44,
RASGRP2, RBM33, RBM5, RGL4, RSKR, SEC31B, SPDYE1, SPDYE16, SPDYE2, SPDYE21, SPDYE2B, SPDYE5, SPDYE6, SRRM2, TAS2R5, TEX52, TNRC6B, TRIM66, TSSK3, TSSK4, TTLL3, WDR27, ZNF169, ZNF276, ZNF70
